# protein mannosylation (GO:0035268)

Organism: Saccharomyces cerevisiae
Source: YeastEnrichr library GO Biological Process 2018
Set type: genes annotated to a Gene Ontology biological process

Genes (9):
- DPM1 (dolichyl-phosphate beta-D-mannosyltransferase)
- OST3 (dolichyl-diphosphooligosaccharide--protein glycotransferase OST3)
- PMT1 (dolichyl-phosphate-mannose-protein mannosyltransferase PMT1)
- PMT2 (dolichyl-phosphate-mannose-protein mannosyltransferase PMT2)
- PMT3 (dolichyl-phosphate-mannose-protein mannosyltransferase PMT3)
- PMT4 (dolichyl-phosphate-mannose-protein mannosyltransferase)
- PMT5 (putative dolichyl-phosphate-mannose-protein mannosyltransferase PMT5)
- PMT6 (dolichyl-phosphate-mannose-protein mannosyltransferase PMT6)
- ROT1 (Rot1p)
